Organism: Homo sapiens
Source: Harmonizome dataset GeneSigDB Published Gene Signatures
Set type: PubMedID
Association: gene-PubMedID associations by PubMedID of publication reporting gene signature
Measurement: association by data aggregation

Genes (28):
ATP5F1E, CCT8, CHRNG, DKC1, EGFR, EIF1, EIF2AK1, EIF4H, GABRA5, GFRA2, GRIA4, HSP90AA1, HSP90B1, HSPD1, HSPE1, HTR4, IDH3A, IFT25, NDUFA7, NQO2, S100A14, SDHB, SNORD14E, TCEA1, TERF1,
TGFB2, TP63, TSEN34

Gene set: 20145155-Table2
Study: PMID:20145155
Link: http://genesigdb.org/genesigdb/signaturedetail.jsp?signatureId=20145155-Table2
